GO term: mitochondrial transport
Species: Drosophila melanogaster
Database: Gene Ontology annotations
Description: Transport of substances into, out of or within a mitochondrion.
Identifier: GO:0006839
Parent terms: is a intracellular transport
Child terms with annotated genes: mitochondrial transmembrane transport (56); mitochondrial protein import pathway (55)
Aspect: biological process
Evidence codes: IBA biological aspect of ancestor; IMP mutant phenotype; ISS sequence or structural similarity

Genes annotated directly (6):
- Cisd2 (CDGSH iron sulfur domain 2): involved in, IMP PMID:32444642
- Rab32 (Rab32): involved in, IMP PMID:32444642
- colt (congested-like trachea): involved in, IBA
- Ant2 (Adenine nucleotide translocase 2): involved in, ISS
- MME1 (Mitochondrial Magnesium Exporter 1): involved in, IBA
- sesB (stress-sensitive B): involved in, IMP PMID:7520869

Further genes annotated to more specific terms (78):
AIF, Alr, blp, Ccs, CG10920, CG11779, CG12379, CG1409, CG14270, CG1628, CG17139, CG17140, CG1724, CG18324, CG18327, CG2616, CG31229, CG32267, CG32727, CG32832, CG34132, CG34200, CG42302, CG4520, CG4995,
CG5646, CG6878, CG7382, CG7394, CG7639, CG7950, CG8004, CG8206, CG8323, CG8531, CG9393, CG9396, CG9399, CPT2, DPCoAC, Hsc70-5, Hsp60A, Hsp60B, Hsp60C, Hsp60D, mge, Mpc1, Mtch, Mulk, porin,
Porin2, Roe1, Sfxn1-3, Sfxn2, Shawn, Tim10, Tim13, Tim17a1, Tim17a2, Tim17b, Tim17b1, Tim17b2, Tim23, Tim8, Tim9a, Tim9b, Tom20, Tom40, Tom7, Tom70, tomboy20, tomboy40, ttm2, ttm3, ttm50,
Tyler, Ucp4A, whd
